Organism: Escherichia coli K-12
Source: Gene Ontology annotations
Aspect: biological process
Evidence codes: EXP inferred from experiment; IEA electronic annotation; IMP mutant phenotype

Genes annotated directly (2):
- flhE (flagellar protein FlhE): acts upstream of or within, EXP PMID:22435757; IMP PMID:22435757
- fliO (flagellar biosynthesis protein FliO): involved in, IEA

Further genes annotated to more specific terms (24):
- fliG (flagellar motor switch protein FliG)
- fliP (flagellar biosynthesis protein FliP)
- frdA (fumarate reductase flavoprotein subunit)
- rpoZ (RNA polymerase subunit omega)
- fliR (flagellar biosynthesis protein FliR)
- rpoA (RNA polymerase subunit alpha)
- rpoB (RNA polymerase subunit beta)
- frdB (fumarate reductase)
- flgJ (putative peptidoglycan hydrolase FlgJ)
- fliA (RNA polymerase sigma factor FliA)
- fliS (flagellar biosynthesis protein FliS)
- flhA (flagellar biosynthesis protein FlhA)
- fliI (flagellar export ATPase FliI)
- fliE (flagellar protein FliE)
- frdC (fumarate reductase membrane protein FrdC)
- flgK (flagellar hook-filament junction protein 1)
- flgN (flagellar biosynthesis protein FlgN)
- flgA (flagellar basal body P-ring formation protein FlgA)
- fliQ (flagellar biosynthesis protein FliQ)
- flhB (flagellar biosynthesis protein FlhB)
- fliK (flagellar hook-length control protein)
- rpoC (RNA polymerase subunit beta')
- frdD (fumarate reductase membrane protein FrdD)
- flhD (DNA-binding transcriptional dual regulator FlhD)

GO term: bacterial-type flagellum organization
A process that is carried out at the cellular level which results in the assembly, arrangement of constituent parts, or disassembly of a bacterial-type flagellum, a motor complex composed of an extracellular helical protein filament coupled to a rotary motor embedded in the cell envelope which functions in cell motility.
Identifier: GO:0044781
Parent terms: is a organelle organization; is a cell projection organization
Child terms with annotated genes: bacterial-type flagellum assembly (24)
